Compound: PD230870
Species: Homo sapiens
Database: Probes & Drugs

Targets (6):
- MAPK1 (mitogen-activated protein kinase 1): biochemical pActivity 4.8
- SMN1 (survival of motor neuron 1, telomeric): biochemical pActivity 6.05
- NPSR1 (neuropeptide S receptor 1): biochemical pActivity 4.9
- POLB (DNA polymerase beta): biochemical pActivity 4.0
- RXFP1 (relaxin family peptide receptor 1): biochemical pActivity 4.85
- HPGD (15-hydroxyprostaglandin dehydrogenase): biochemical pActivity 4.8
